Organism: Macaca mulatta
Source: Gene Ontology annotations
Aspect: biological process
Evidence codes: IEA electronic annotation

Genes annotated directly (2):
- APPL1 (adaptor protein, phosphotyrosine interacting with PH domain and leucine zipper 1): involved in, IEA
- APPL2 (adaptor protein, phosphotyrosine interacting with PH domain and leucine zipper 2): involved in, IEA

GO term: positive regulation of macropinocytosis
Any process that activates or increases the frequency, rate or extent of macropinocytosis.
Identifier: GO:1905303
Synonyms: up regulation of macropinocytosis; up-regulation of macropinocytosis; upregulation of macropinocytosis
Parent terms: is a positive regulation of pinocytosis; is a regulation of macropinocytosis
Regulates: positively regulates macropinocytosis
